# DMPP resistant

Organism: Caenorhabditis elegans
Source: WormBase phenotype annotations

Animals fail to respond to the concentration of DMPP that elicits a response in control animals. Alternatively, animals require increased concentration or longer exposure to this compound to elicit the response compared to control animals.

Genes whose perturbation gives this phenotype (13):
- aap-1 (SH2 domain-containing protein): (allele) WB:WBVar00249743
- age-1 (Phosphatidylinositol 3-kinase age-1): (allele) WBPaper00037649
- catp-1 (Cation-transporting P-type ATPase N-terminal domain-containing protein): (RNAi) WBPaper00029059
- daf-1 (Cell surface receptor daf-1): (allele) WBPaper00037649
- daf-12 (Nuclear hormone receptor HR3;Nuclear hormone receptor family member daf-12): (allele) WBPaper00027611
- daf-2 (Insulin-like receptor subunit beta;Protein kinase domain-containing protein;receptor protein-tyrosine kinase): (allele) WBPaper00037649
- daf-28 (uncharacterized protein): (allele) WBPaper00037649
- daf-7 (Dauer larva development regulatory growth factor daf-7): (allele) WBPaper00037649
- daf-9 (3-ketosteroid oxygenase;Cytochrome P450): (allele) WBPaper00027611
- eat-6 (Sodium/potassium-transporting ATPase subunit alpha): (allele) WBPaper00027611
- pdk-1 (3-phosphoinositide-dependent protein kinase 1): (allele) WBPaper00037649
- pept-1 (Peptide transporter family 1): (allele) WBPaper00027611
- unc-63 (Acetylcholine receptor subunit alpha-type unc-63): (allele) WBPaper00027611

Identifier: WBPhenotype:0000964
Parent terms: is a DMPP response variant; is a chemical resistant
